Phenotype: whole organism
Organism: Danio rerio
Source: ZFIN single-gene phenotypes, by affected structure or process (part 1 of 15)
Aspect: zebrafish anatomy
Further genes annotated only to more specific terms: 4075
Anatomical structure that is an individual member of Danio rerio.
Identifier: ZFA:0001094
Synonyms: multi-cellular organism
Parent terms: is a anatomical structure
Child terms with annotated genes: male organism (192); female organism (191); compound organ (5034); embryonic structure (906); organism subdivision (4720); anatomical system (6111); portion of organism substance (709); cell (3146)

Genes whose perturbation gives this phenotype (3272):
- copa: (decreased length) copa<tm75/tm75> ZDB-PUB-970210-9; (necrotic) copa<hi1872Tg/hi1872Tg> ZDB-PUB-040708-1; (necrotic) copa<hi1872Tg> ZDB-PUB-060503-2; 29 more
- bmp10: (decreased life span) bmp10<pt527/pt527> ZDB-PUB-191213-6; (edematous) bmp10<pt527/pt527> ZDB-PUB-191213-6; (decreased length) bmp10<pt527/pt527> ZDB-PUB-191213-6
- hmgcrb: (lethal (sensu genetics)) WT + MO1-hmgcrb ZDB-PUB-070212-31
- cdx1b: (increased curvature) WT + MO1-cdx1b ZDB-PUB-090309-11; (decreased amount) WT + MO1-cdx1b ZDB-PUB-090309-11; (curved ventral) WT + MO1-cdx1b ZDB-PUB-090309-11
- ppp4cb: (wholly dorsalized) WT + MO1-ppp4cb ZDB-PUB-120522-11; (elongated) WT + MO1-ppp4cb ZDB-PUB-120522-11; (wholly dorsalized) WT + MO1-ppp4cb + MO5-tp53 ZDB-PUB-120522-11; 4 more
- tmem88a: (decreased amount) tmem88a<fci400/fci400>; y1Tg ZDB-PUB-170214-3; (lacks all parts of type blood) WT + MO3-tmem88a + MO4-tmem88a ZDB-PUB-130816-37
- cdipt: (decreased amount) cdipt<hsc158/hsc158> ZDB-PUB-200818-16; (dead) cdipt<hi559Tg/hi559Tg> ZDB-PUB-131119-18; (dead) cdipt<hi559Tg/hi559Tg> ZDB-PUB-110517-2; 1 more
- jmjd6: (apoptotic process increased occurrence) WT + MO2-jmjd6 ZDB-PUB-041008-11; (spatial pattern) WT + MO2-jmjd6 ZDB-PUB-041008-11
- mir214a: (morphology) WT + MO1-mir214a ZDB-PUB-070122-41
- hdac1: (decreased size) hdac1<is70/is70> ZDB-PUB-180622-18; (increased amount) hdac1<hi1618Tg/hi1618Tg> ZDB-PUB-110214-16; (decreased amount) hdac1<ulm107/ulm107> ZDB-PUB-230508-37; 16 more
- pald1a: (curved ventral) WT + MO1-pald1a + MO2-pald1a ZDB-PUB-090429-4
- tdg.1: (decreased amount) WT + MO2-tdg.1 ZDB-PUB-161215-13
- hars: (increased amount) hars<cq34/cq34> ZDB-PUB-180511-5; (increased amount) TL + MO1-hars ZDB-PUB-190528-33; (decreased length) TL + MO1-hars ZDB-PUB-190528-33
- prnpb (prion protein b): (decreased amount) WT + MO1-prnpb + MO2-prnpb ZDB-PUB-160211-12; (decreased size) AB + MO1-prnpb ZDB-PUB-121220-23; (decreased length) prnpb<ua5004/ua5004> (AB) ZDB-PUB-180616-4; 3 more
- tfr2: (iron(3+) increased amount) tfr2<f6/f6> ZDB-PUB-180614-17; (decreased amount) tfr2<f6/f6> ZDB-PUB-180614-17
- tm6sf2b: (increased amount) WT + MO1-tm6sf2b ZDB-PUB-161228-1; (low-density lipoprotein particle decreased amount) WT + MO1-tm6sf2b ZDB-PUB-161228-1
- pik3r4: (anterior-posterior axis curved) AB + MO1-pik3r4 + MO4-tp53 ZDB-PUB-161125-3; (anterior-posterior axis curved) AB + MO1-pik3r4 ZDB-PUB-161125-3
- socs3a: (decreased amount) TU + MO2-socs3a ZDB-PUB-170308-8
- acd: (dead) acd<whu303/whu303> ZDB-PUB-220607-27; (dead) acd<whu302/whu302> ZDB-PUB-220607-27; (viability) acd<whu302/whu302> ZDB-PUB-220607-27; 5 more
- ptges: (viability) WT + MO2-ptges ZDB-PUB-060113-2; (neutrophil decreased amount) i114Tg + MO2-ptges ZDB-PUB-180908-6; (viability) WT + MO1-ptges ZDB-PUB-060113-2
- mmp21: (increased amount) WT + MO4-mmp21 ZDB-PUB-151003-2; (decreased amount) AB + MO4-mmp21 ZDB-PUB-220921-21
- lgmn: (increased amount) WT + TALEN1-lgmn ZDB-PUB-170207-7
- ezh1: (increased amount) ezh1<ul3/ul3> (TU) ZDB-PUB-190315-2; (increased amount) AB + MO1-ezh1 ZDB-PUB-210622-27
- unm_tm271b: (decreased mobility) unm_tm271b<tm271b/tm271b> ZDB-PUB-970210-34
- gfpt1: (decreased length) gfpt1<z110/z110> (AB) ZDB-PUB-161216-3; (triglyceride increased amount) gfpt1<z110/z110> (AB) ZDB-PUB-161216-3; (curved ventral) WT + MO1-gfpt1 ZDB-PUB-110214-35; 2 more
- alkal1: (decreased amount) alkal1<ya341/ya341> (AB) ZDB-PUB-171029-7
- mctp2b (multiple C2 domains, transmembrane 2b): (viability) AB + CRISPR1-mctp2b + CRISPR2-mctp2b + CRISPR3-mctp2b ZDB-PUB-200201-3
- sucla2: (viability) sucla2<nei010/nei010>; nei005Tg/nei005Tg ZDB-PUB-201125-5; (absent) sucla2<nei010/nei010>; nei005Tg/nei005Tg ZDB-PUB-201125-5; (mitochondrial chromosome decreased amount) sucla2<nei010/nei010> ZDB-PUB-201125-5; 4 more
- mir19d: (decreased amount) WT + MO2-mir19d ZDB-PUB-161103-6; (increased amount) WT + MO2-mir19d ZDB-PUB-161103-6
- wdr1: (posterior side lacks parts or has fewer parts of type neutrophil) WT + MO1-wdr1 ZDB-PUB-190902-21; (posterior side lacks parts or has fewer parts of type neutrophil) WT + MO2-wdr1 ZDB-PUB-190902-21
- leap2: (decreased amount) leap2<wmu4/wmu4> ZDB-PUB-241001-5; (increased length) leap2<wmu4/wmu4> ZDB-PUB-241001-5; (increased amount) leap2<wmu4/wmu4> ZDB-PUB-241001-5
- ttc17: (curved) WT + MO1-ttc17 ZDB-PUB-140402-20; (curved) WT + MO2-ttc17 ZDB-PUB-140402-20
- mphosph10: (absent) mphosph10<zju10/zju10> ZDB-PUB-190219-8; (necrotic) mphosph10<sa371/sa371> (TL) ZDB-PUB-120207-1
- puz: (viability) puz<tp49c/tp49c> ZDB-PUB-970210-32; (necrotic) puz<tp49c/tp49c> ZDB-PUB-970210-32; (lethal (sensu genetics)) puz<tp49c/tp49c> ZDB-PUB-060503-2
- nup210: (decreased length) TL + MO1-nup210 ZDB-PUB-170913-8
- rhot1b: (anterior-posterior axis decreased length) WT + MO1-rhot1b ZDB-PUB-151021-13
- tmem165: (decreased length) WT + MO2-tmem165 ZDB-PUB-150123-8
- unm_to15d: (uncoordinated) unm_to15d<to15d/to15d> ZDB-PUB-970210-19
- gb:co360592: (anterior-posterior axis curved) AB + MO1-gb:co360592 ZDB-PUB-140821-3
- orc4 (origin recognition complex, subunit 4): (curvature) WT + MO1-orc4 ZDB-PUB-190131-3; (decreased length) WT + MO1-orc4 ZDB-PUB-190131-3
- fdx1b: (taurine decreased amount) fdx1b<uob205/uob205> ZDB-PUB-180930-1; (cysteine increased amount) fdx1b<uob205/uob205> ZDB-PUB-180930-1; (ADP increased amount) fdx1b<uob205/uob205> ZDB-PUB-180930-1; 7 more
- sptlc1: (sphingolipid decreased amount) sptlc1<ug105a/ug105a> ZDB-PUB-200706-2; (sphinganine decreased amount) sptlc1<ug105a/ug105a> ZDB-PUB-200706-2; (sphinganine biosynthetic process decreased rate) sptlc1<ug105a/ug105a> ZDB-PUB-200706-2; 1 more
- smad3a: (anterior-posterior axis shortened) ia16Tg + MO1-smad3a ZDB-PUB-141007-1; (anterior-posterior axis curved) ia16Tg + MO1-smad3a ZDB-PUB-141007-1; (decreased length) WT + MO1-smad3a ZDB-PUB-071125-22; 1 more
- unm_to52a: (necrotic) unm_to52a<to52a> ZDB-PUB-060503-2
- grip2a: (wholly ventralized) grip2a<t2800> ZDB-PUB-050913-5; (wholly ventralized) grip2a<t2800> ZDB-PUB-090112-23
- zng1a: (decreased length) cbwd<vu2/vu2> ZDB-PUB-220519-12; (decreased length) cbwd<vu1/vu1> ZDB-PUB-220519-12; (decreased amount) cbwd<vu2/vu2> ZDB-PUB-220519-12; 1 more
- dla: (bent) dla<hi840Tg> ZDB-PUB-060503-2; (bent) dla<hi781Tg> ZDB-PUB-060503-2; (bent) dla<hi3499Tg> ZDB-PUB-060503-2
- slc1a4: (decreased amount) slc1a4<ah8023/ah8023> (AB) ZDB-PUB-241027-11; (increased amount) slc1a4<ah8023/ah8023> (AB) ZDB-PUB-241027-11
- insra (insulin receptor a): (increased length) insra<ihb357/ihb357> ZDB-PUB-180814-17; (increased weight) insra<ihb357/ihb357> ZDB-PUB-180814-17; (glucose decreased amount) insra<ihb357/ihb357> ZDB-PUB-190108-21; 7 more
- ogt.1: (decreased size) WT + MO1-ogt.1 ZDB-PUB-090424-24; (decreased length) WT + MO1-ogt.1 ZDB-PUB-090424-24
- fus: (decreased life span) fus<sa15506/sa15506> ZDB-PUB-200508-10; (dead) fus<sa15506/sa15506> ZDB-PUB-200508-10; (increased amount) fus<sa15506/sa15506> ZDB-PUB-200508-10; 3 more
- tbr: (bent) tbr<ty118b/ty118b> ZDB-PUB-970210-27; (bent) tbr<ty118b> ZDB-PUB-060503-2
- rdh10a: (decreased amount) WT + MO1-rdh10a + MO2-rdh10a + MO4-tp53 ZDB-PUB-150924-8; (decreased amount) sk72Tg + MO1-rdh10a + MO2-rdh10a + MO4-tp53 ZDB-PUB-150924-8; (increased amount) WT + MO1-rdh10a + MO2-rdh10a + MO4-tp53 ZDB-PUB-150924-8
- spns1: (quality) spns1<hi891Tg> ZDB-PUB-060503-2; (decreased life span) WT + MO1-spns1 ZDB-PUB-161123-2; (lysophosphatidylethanolamine increased amount) WT + MO1-spns1 ZDB-PUB-220929-15; 9 more
- sfd: (lethal (sensu genetics)) sfd<cz213/cz213> (WIK) ZDB-PUB-050913-4
- lmx1bb: (decreased length) lmx1bb<jj410/jj410> (AB) ZDB-PUB-070629-12
- dlx3b: (dead) dlx3b<zf3269/zf3269> ZDB-PUB-200304-17; (decreased life span) dlx3b<zf3269/zf3269> ZDB-PUB-200304-17; (decreased amount) dlx3b<zf3269/zf3269> ZDB-PUB-200304-17
- psm11: (lethal (sensu genetics)) psm11<zf127/zf127> (AB) ZDB-PUB-080826-21
- unm_m570: (shape) unm_m570<m570> (AB) ZDB-PUB-060503-2
- obscnb (obscurin, cytoskeletal calmodulin and titin-interacting RhoGEF b): (decreased length) EKW + MO2-obscnb ZDB-PUB-060623-5
- mns1 (meiosis-specific nuclear structural 1): (anterior-posterior axis curved) AB + MO2-mns1 ZDB-PUB-140821-3
- gabarapa: (decreased length) WT + MO2-gabarapa ZDB-PUB-100202-14; (decreased length) WT + MO1-gabarapa ZDB-PUB-100202-14
- ndufb7 (NADH:ubiquinone oxidoreductase subunit B7): (mitochondrion decreased functionality) rw0130aTg + MO1-ndufb7 ZDB-PUB-250303-21; ((S)-lactic acid increased amount) AB + MO1-ndufb7 ZDB-PUB-250303-21
- eya3: (dead) WT + MO1-eya3 ZDB-PUB-210123-10; (decreased life span) WT + MO1-eya3 ZDB-PUB-210123-10
- cdca7a: (has fewer parts of type hematopoietic stem cell) hu5333Tg; la2Tg + MO2-cdca7a ZDB-PUB-141112-4
- rps28: (decreased size) rps28<hi3883Tg/+> (AB/TU) ZDB-PUB-090106-5
- lrpap1: (decreased length) lrpap1<zf3843/zf3843> ZDB-PUB-221021-3
- vps28: (decreased life span) vps28<tju6/tju6> (TU) ZDB-PUB-190110-6
- si:ch211-114c12.2: (viability) si:ch211-114c12.2<hi37Tg/hi37Tg> ZDB-PUB-040708-1
- porcn: (anterior-posterior axis decreased length) TL + MO1-porcn ZDB-PUB-120227-12; (anterior-posterior axis decreased length) TL + MO1-porcn + MO2-porcn ZDB-PUB-120227-12; (anterior-posterior axis decreased length) TL + MO3-porcn ZDB-PUB-120227-12; 2 more
- mecp2: (increased amount) WT + MO3-mecp2 ZDB-PUB-170404-4; (decreased length) mecp2<fh232/fh232> ZDB-PUB-171011-7; (decreased amount) AB + MO5-mecp2 ZDB-PUB-160107-6; 2 more
- lil: (decreased length) lil<tc232/+> ZDB-PUB-970108-4; (shape) lil<tc232> ZDB-PUB-060503-2; (decreased length) lil<tc232> ZDB-PUB-970108-4
- ppp2r3a: (decreased amount) ppp2r3a<ihb369/ihb369> ZDB-PUB-181128-5; (increased amount) ppp2r3a<ihb369/ihb369> ZDB-PUB-181128-5; (decreased life span) ppp2r3a<zf747/zf747> ZDB-PUB-161116-2; 5 more
- tbx2b: (viability) tbx2b<c144/c144> (AB) ZDB-PUB-080414-4; (decreased amount) tbx2b<p25bbtl/p25bbtl> ZDB-PUB-240124-5; (increased amount) tbx2b<p25bbtl/p25bbtl> ZDB-PUB-240124-5
- ace: (increased amount) ace<ouc1004/ouc1004> (AB) ZDB-PUB-240620-11; (decreased amount) ace<ouc1004/ouc1004> (AB) ZDB-PUB-240620-11
- ier3ip1: (decreased pigmentation) sd2Tg; y1Tg + MO1-ier3ip1 ZDB-PUB-050818-2
- trim25l: (necrotic) trim25l<hi2091Tg/hi2091Tg> ZDB-PUB-040708-1; (viability) trim25l<hi2091Tg/hi2091Tg> ZDB-PUB-040708-1; (atrophied) trim25l<hi2091Tg/hi2091Tg> ZDB-PUB-040708-1; 1 more
- padi2: (decreased amount) padi2<uwm44/uwm44> ZDB-PUB-200426-14; (absent) padi2<uwm44/uwm44> ZDB-PUB-200426-14
- nbas: (increased amount) AB/TL + MO2-nbas ZDB-PUB-180622-45; (increased amount) AB/TL + MO1-nbas ZDB-PUB-180622-45
- clrn1: (dead) clrn1<cwr1003/cwr1003> ZDB-PUB-190518-5; (unbalanced) clrn1<cwr1004/cwr1004> ZDB-PUB-150717-4; (unbalanced) clrn1<cwr1002/cwr1002> ZDB-PUB-150717-4; 3 more
- rnasel2: (increased amount) AB + MO2-rnasel5 ZDB-PUB-150520-15; (dead) AB + MO2-rnasel5 ZDB-PUB-150520-15
- ubr3: (has extra parts of type Rohon-Beard neuron) ubr3<b1250/+>; ubr3<b1251/+> ZDB-PUB-160520-3
- nrxn1b: (decreased length) WT + CRISPR13-nrxn1b + CRISPR14-nrxn1b ZDB-PUB-250109-171
- esrp2: (decreased amount) esrp2<crg2/crg2> ZDB-PUB-180921-17
- flrt1b: (viability) flrt1b<hu3283/hu3283> ZDB-PUB-100504-24
- unc45b: (paralysed) AB + MO2-unc45b ZDB-PUB-061229-29; (increased amount) unc45b<sb60/sb60> ZDB-PUB-191024-6; (increased amount) unc45b<sb60/sb60> ZDB-PUB-151107-1; 1 more
- gucy1b1: (decreased amount) AB + MO1-gucy1b1 ZDB-PUB-210316-11
- nsd2: (histone H3K36 dimethyltransferase activity decreased occurrence) nsd2<zf2077/zf2077> ZDB-PUB-170628-1; (increased amount) nsd2<zf2078/zf2078> ZDB-PUB-170628-1; (decreased length) nsd2<zf2077/zf2077> ZDB-PUB-170628-1; 7 more
- pnpo: (decreased amount) AB + MO1-pnpo ZDB-PUB-191017-6; (gamma-aminobutyric acid decreased amount) pnpo<zf3301/zf3301> (TL) ZDB-PUB-191125-2; (viability) AB + MO1-pnpo ZDB-PUB-191017-6; 13 more
- unm_tx239: (decreased length) unm_tx239<tx239/tx239> ZDB-PUB-970210-30; (decreased length) unm_tx239<tx239> ZDB-PUB-060503-2
- smpd1: (sphinganine increased amount) smpd1<sh696/sh696> ZDB-PUB-230324-41; (acid sphingomyelin phosphodiesterase activity decreased efficacy) smpd1<sh696/sh696> ZDB-PUB-230324-41; (ceramide increased amount) smpd1<sh696/sh696> ZDB-PUB-230324-41; 4 more
- prmt6: (increased amount) AB + MO2-prmt6 ZDB-PUB-151022-1; (decreased amount) AB + MO1-prmt6 ZDB-PUB-151022-1; (increased amount) AB + MO2-prmt6 + MO4-tp53 ZDB-PUB-151022-1; 3 more
- rgs4: (TOR signaling decreased occurrence) rgs4<kbc2/kbc2> ZDB-PUB-210629-12; (phosphatidylinositol 3-kinase/protein kinase B signal transduction decreased occurrence) rgs4<kbc2/kbc2> ZDB-PUB-210629-12; (morphology) WT + CRISPR1-rgs4 ZDB-PUB-130211-4; 1 more
- htt: (semi-viable) htt<zf3263/zf3263> ZDB-PUB-191106-20; (increased curvature) WT + MO1-htt ZDB-PUB-070629-2; (decreased length) WT + MO1-htt ZDB-PUB-070629-2; 4 more
- sps: (shape) sps<th279b/th279b> ZDB-PUB-970210-11; (shape) sps<to2e/to2e> ZDB-PUB-970210-11; (shape) sps<th279b> ZDB-PUB-060503-2; 3 more
- vps39: (anterior-posterior axis decreased length) WT + MO1-vps39 ZDB-PUB-071219-18
- f2rl1.1: (decreased amount) WT + MO1-f2rl1.1 ZDB-PUB-211009-7
- col6a4b: (decreased amount) WT + MO1-col6a4b ZDB-PUB-150913-3; (decreased length) WT + MO1-col6a4b ZDB-PUB-150913-3; (refractivity) WT + MO1-col6a4b ZDB-PUB-150913-3; 1 more
- synpo2la: (lethal (sensu genetics)) WT + MO1-synpo2la ZDB-PUB-100317-14
- lemd3: (decreased length) pku6Tg + MO2-lemd3 ZDB-PUB-180820-10; (decreased length) pku6Tg + MO1-lemd3 ZDB-PUB-180820-10
- slc39a8: (decreased length) slc39a8<stl583/stl583> (AB) ZDB-PUB-181012-5
- elf3: (decreased length) AB + MO1-elf3 ZDB-PUB-221118-3; (increased amount) AB + MO1-elf3 ZDB-PUB-221118-3; (decreased length) AB + MO2-elf3 ZDB-PUB-221118-3; 1 more
- lmln: (dead) WT + MO1-lmln ZDB-PUB-130309-2; (dead) WT + MO2-lmln ZDB-PUB-130309-2; (viability) WT + MO1-lmln ZDB-PUB-130309-2; 1 more
- kat7b: (decreased amount) s843Tg + MO2-kat7b ZDB-PUB-180208-13; (decreased amount) y7Tg + MO3-kat7b ZDB-PUB-180208-13; (decreased amount) y7Tg + MO2-kat7b ZDB-PUB-180208-13
- tyr: (lacks parts or has fewer parts of type melanocyte) TU + CRISPR5-tyr ZDB-PUB-160619-5; (decreased pigmentation) WT + CRISPR1-tyr ZDB-PUB-150809-4; (degree of pigmentation) WT + CRISPR1-tyr ZDB-PUB-170411-6; 8 more
- unm_tm90d: (circling) unm_tm90d<tm90d/tm90d> ZDB-PUB-970210-34; (unbalanced) unm_tm90d<tm90d/tm90d> ZDB-PUB-970210-34; (decreased behavioural activity) unm_tm90d<tm90d/tm90d> ZDB-PUB-970210-34
- nsd1a: (cell increased amount) is7Tg + MO1-nsd1a (AB) ZDB-PUB-220401-9; (cell increased distribution) is7Tg + MO1-nsd1a (AB) ZDB-PUB-220401-9
- casp3a: (wholly dorsalized) WT + MO1-casp3a ZDB-PUB-080610-10
- buf: (decreased mobility) buf<ts215/ts215> ZDB-PUB-970210-34; (decreased mobility) buf<ts246/ts246> ZDB-PUB-970210-34; (viability) buf<ts215/ts215> ZDB-PUB-970210-34; 12 more
- dnaaf6: (anterior-posterior axis increased curvature) dnaaf6<hi1392Tg/hi1392Tg> ZDB-PUB-181115-16; (bent) dnaaf6<hi1392Tg> ZDB-PUB-060503-2; (absent) dnaaf6<hi1392Tg/hi1392Tg> ZDB-PUB-181115-16
- igf1: (decreased weight) igf1<zf3739/zf3739> ZDB-PUB-220816-1; (morphology) WT + MO1-igf1 ZDB-PUB-161113-13
- traf6: (decreased amount) traf6<umu8/umu8> ZDB-PUB-190703-2; (dead) traf6<umu8/umu8> ZDB-PUB-190703-2; (decreased life span) traf6<umu8/umu8> ZDB-PUB-190703-2
- tmem67: (decreased amount) AB + MO4-tmem67 ZDB-PUB-170902-2; (increased curvature) WT + MO2-tmem67 ZDB-PUB-130222-10; (decreased length) WT + MO1-tmem67 ZDB-PUB-080311-9; 5 more
- swap70b: (anterior-posterior axis decreased length) WT + MO4-swap70b ZDB-PUB-131122-18; (anterior-most region increased angle to whole organism posterior-most region) WT + MO4-swap70b ZDB-PUB-131122-18; (dead) WT + MO4-swap70b ZDB-PUB-131122-18
- fkbp4: (decreased amount) fkbp4<kbc3/+> (AB) ZDB-PUB-240809-15; (absent) fkbp4<kbc3/kbc3> (AB) ZDB-PUB-240809-15; (anterior-posterior axis decreased length) WT + MO1-fkbp4 ZDB-PUB-140513-363; 1 more
- vegfaa: (increased amount) vegfaa<bns301/bns301> ZDB-PUB-190405-15; (decreased amount) vegfaa<bns301/bns301> ZDB-PUB-190405-15; (lacks all parts of type axial blood vessel) vegfaa<bns1/bns1>; ci1Tg ZDB-PUB-160826-7; 11 more
- cco: (lethal (sensu genetics)) cco<ta87/ta87> ZDB-PUB-060503-2; (viability) cco<ty86b/ty86b> ZDB-PUB-970210-16; (lethal (sensu genetics)) cco<ty86b/ty86b> ZDB-PUB-060503-2; 1 more
- cnc: (shape) cnc<cm10> ZDB-PUB-060503-2
- iqgap3: (anterior-posterior axis increased width) WT + MO1-iqgap3 + MO5-tp53 ZDB-PUB-150820-4; (anterior-posterior axis truncated) WT + MO1-iqgap3 + MO5-tp53 ZDB-PUB-150820-4
- foxo3b: (increased amount) AB + MO2-foxo3b ZDB-PUB-161107-2; (increased amount) foxo3b<ihb404/ihb404> ZDB-PUB-161026-9; (decreased amount) AB + MO2-foxo3b ZDB-PUB-200208-7; 6 more
- sash1a: (decreased amount) TU + MO1-sash1a ZDB-PUB-231002-92
- qui: (quality) qui<m206> (AB) ZDB-PUB-060503-2
- rgs2: (increased amount) TU + MO1-rgs2 ZDB-PUB-161217-11; (decreased amount) TU + MO1-rgs2 ZDB-PUB-161217-11
- rps12: (quality) rps12<hi1227Tg> ZDB-PUB-060503-2
- pat: (shape) pat<m560> (AB) ZDB-PUB-060503-2
- sox11a: (decreased amount) sox11a<ihb607/ihb607> (AB) ZDB-PUB-201020-32; (decreased length) sox11a<ihb607/ihb607> (AB) ZDB-PUB-201020-32; (increased amount) sox11a<ihb607/ihb607> (AB) ZDB-PUB-201020-32; 2 more
- tnd: (viability) tnd<tf222c/tf222c> ZDB-PUB-970210-32; (viability) tnd<tl33/tl33> ZDB-PUB-970210-32; (lethal (sensu genetics)) tnd<tf222c/tf222c> ZDB-PUB-060503-2; 1 more
- sml: (lethal (sensu genetics)) sml<tt279b/tt279b> ZDB-PUB-060503-2; (lethal (sensu genetics)) sml<tg252/tg252> ZDB-PUB-060503-2; (viability) sml<tg252/tg252> ZDB-PUB-970210-34; 1 more
- dmap1: (shape) dmap1<hi3721Tg> ZDB-PUB-060503-2
- ccm2: (increased amount) ccm2<m201/m201>; s843Tg ZDB-PUB-180906-2
- foxp3a: (increased amount) foxp3a<vcc6/vcc6> ZDB-PUB-170404-18; (decreased life span) foxp3a<um252/um252> (AB) ZDB-PUB-171028-22; (decreased weight) foxp3a<vcc6/vcc6> ZDB-PUB-170404-18; 4 more
- unm_tft3: (dead) unm_tft3<tft3/tft3> (AB) ZDB-PUB-110119-23
- ier2a: (decreased length) AB + MO1-ier2a ZDB-PUB-090204-7
- myo9aa: (curved) WT + CRISPR1-myo9aa ZDB-PUB-190810-1; (curved) WT + CRISPR2-myo9aa ZDB-PUB-190810-1
- rraga: (increased amount) rraga<st77/st77> ZDB-PUB-160118-4; (decreased amount) rraga<st110/st110> ZDB-PUB-160118-4
- unm_m439: (shape) unm_m439<m439> (AB) ZDB-PUB-060503-2
- unm_m573: (shape) unm_m573<m573> (AB) ZDB-PUB-060503-2
- sne: (lethal (sensu genetics)) sne<tt253/tt253> ZDB-PUB-060503-2; (viability) sne<tt253/tt253> ZDB-PUB-970210-34; (decreased mobility) sne<tt253/tt253> ZDB-PUB-970210-34
- eif3f: (decreased size) AB + MO1-eif3f ZDB-PUB-100105-30
- rrp1: (viability) rrp1<hi2689Tg/hi2689Tg> ZDB-PUB-040708-1; (shape) rrp1<hi2705aTg> ZDB-PUB-060503-2; (shape) rrp1<hi2689Tg> ZDB-PUB-060503-2
- col1a1b: (decreased length) col1a1b<dmh29/+> ZDB-PUB-180808-7
- wei: (lethal (sensu genetics)) wei<to11/to11> ZDB-PUB-060503-2; (viability) wei<to11/to11> ZDB-PUB-970210-32
- ahr2: (decreased fertility) ahr2<hu3335/hu3335> ZDB-PUB-120117-13; (decreased fertility) ahr2<osu1/osu1> (SPF 5-D) ZDB-PUB-180302-7
- josd2: (decreased size) AB + MO1-josd2 ZDB-PUB-100105-30
- etnppl (ethanolamine-phosphate phospho-lyase): (edematous) sd2Tg; y1Tg + MO1-etnppl ZDB-PUB-050818-2
- hspe1: (decreased length) hspe1<hg76/hg76> ZDB-PUB-180607-7; (decreased length) hspe1<hg77/hg77> ZDB-PUB-180607-7
- tbc1d23: (decreased amount) WT + MO1-tbc1d23 ZDB-PUB-191022-12; (decreased amount) AB + MO1-tbc1d23 ZDB-PUB-200527-5; (decreased amount) knu3Tg + MO1-tbc1d23 ZDB-PUB-200527-5
- abhd12: (decreased length) WT + MO3-abhd12 ZDB-PUB-161129-6
- tshba: (thyroxine decreased amount) tshba<ihb570/ihb570> (AB) ZDB-PUB-210828-23; (decreased length) tshba<ihb570/ihb570> (AB) ZDB-PUB-210828-23; (decreased weight) tshba<ihb570/ihb570> (AB) ZDB-PUB-210828-23; 4 more
- rab35b (RAB35, member RAS oncogene family b): (decreased amount) WT + MO1-rab35b ZDB-PUB-190822-7
- shank2b: (decreased length) shank2b<zf3937/zf3937> (TU) ZDB-PUB-230212-31
- psm2: (lethal (sensu genetics)) psm2<zf120/zf120> (AB) ZDB-PUB-080826-21
- bmpr1ab: (wholly dorsalized) WT + MO1-bmpr1ab + MO2-bmpr1ab ZDB-PUB-090422-20
- suv39h1b: (cell increased distribution) is7Tg + MO2-suv39h1b (AB) ZDB-PUB-220401-9; (cell increased amount) is7Tg + MO2-suv39h1b (AB) ZDB-PUB-220401-9
- tubgcp2: (decreased length) AB/TL + MO1-tubgcp2 + MO4-tp53 ZDB-PUB-220911-19; (decreased length) AB/TL + MO2-tubgcp2 + MO4-tp53 ZDB-PUB-220911-19
- grm8a: (decreased amount) grm8a<wue102/wue102> ZDB-PUB-220701-2; (decreased behavioural activity) grm8a<wue102/wue102> ZDB-PUB-220701-2; (decreased amount) grm8a<wue102/+> ZDB-PUB-220701-2
- camk2a: (decreased size) WT + MO1-camk2a ZDB-PUB-140723-10; (decreased size) WT + MO3-camk2a ZDB-PUB-140723-10
- sinhcafl: (decreased amount) sinhcafl<ihb308/ihb308> ZDB-PUB-180228-8; (increased amount) sinhcafl<ihb308/ihb308> ZDB-PUB-180228-8
- smyd1b: (decreased amount) smyd1b<tm123a/tm123a> ZDB-PUB-151107-1; (increased amount) smyd1b<tm123a/tm123a> ZDB-PUB-151107-1; (lethal (sensu genetics)) smyd1b<to241a/to241a> ZDB-PUB-060503-2; 13 more
- klhl41a: (decreased thickness) WT + MO2-klhl41a ZDB-PUB-140108-11; (dead) WT + MO2-klhl41a ZDB-PUB-140108-11
- asm: (dead) asm<cz20/cz20> (AB) ZDB-PUB-080902-16; (edematous) asm<cz20/cz20> (AB) ZDB-PUB-080902-16
- sbd: (viability) sbd<tm337c/tm337c> ZDB-PUB-970210-17; (lethal (sensu genetics)) sbd<tm337c/tm337c> ZDB-PUB-060503-2
- skr: (shape) skr<cm23> ZDB-PUB-060503-2
- ar: (decreased male fertility) ar<zf2132/zf2132> ZDB-PUB-171212-12; (estradiol decreased amount) ar<zf2132/zf2132> ZDB-PUB-171212-12; (11-oxotestosterone decreased amount) ar<zf2132/zf2132> ZDB-PUB-171212-12
- dnaaf3: (anterior-posterior axis curved) WT + MO2-dnaaf3 ZDB-PUB-120306-22; (anterior-posterior axis curved) WT + MO1-dnaaf3 ZDB-PUB-120306-22
- syf2: (apoptotic) WT + MO1-syf2 ZDB-PUB-120327-13; (viability) WT + MO1-syf2 ZDB-PUB-120327-13
- stb: (viability) stb<tb241b/tb241b> ZDB-PUB-970210-11; (lethal (sensu genetics)) stb<tb241b/tb241b> ZDB-PUB-060503-2; (shape) stb<tb241b/tb241b> ZDB-PUB-060503-2
- unm_tw29b: (shape) unm_tw29b<tw29b> ZDB-PUB-060503-2; (curved) unm_tw29b<tw29b> ZDB-PUB-060503-2
- polr3k: (decreased amount) AB + MO1-polr3k ZDB-PUB-160507-8
- arhgef18b (Rho/Rac guanine nucleotide exchange factor 18b): (anterior-posterior axis curved) AB + MO1-arhgef18b ZDB-PUB-140821-3
- smc1a: (decreased amount) AB + MO2-smc1a ZDB-PUB-150725-3
- fignl1: (curved) WT + MO1-fignl1 ZDB-PUB-180315-3
- pigt: (anterior-posterior axis shortened) WT + MO1-pigt ZDB-PUB-130605-4; (anterior-posterior axis shortened) WT + MO2-pigt ZDB-PUB-130605-4
- pacs1a (phosphofurin acidic cluster sorting protein 1a): (semi-lethal (sensu genetics)) WT + MO1-pacs1a ZDB-PUB-080422-5; (decreased length) WT + MO1-pacs1a ZDB-PUB-080422-5
- linc.thor: (dead) linc.thor<zf3025/zf3025> ZDB-PUB-171216-9; (decreased life span) linc.thor<zf3025/zf3025> ZDB-PUB-171216-9; (male fertility) linc.thor<zf3025/zf3025> ZDB-PUB-171216-9
- sf3b1: (necrotic) sf3b1<hi3394aTg/hi3394aTg> ZDB-PUB-040708-1; (viability) sf3b1<hi3394aTg/hi3394aTg> ZDB-PUB-040708-1; (increased amount) sf3b1<hi3394aTg/hi3394aTg> (AB) ZDB-PUB-180209-5
- apcdd1l (APC down-regulated 1 like): (ventralized) apcdd1l<x60/x60> ZDB-PUB-200423-9; (ventro-lateral region decreased distribution) WT + MO1-apcdd1l + MO4-tp53 ZDB-PUB-200423-9; (ventral region increased distribution) apcdd1l<x60/x60> ZDB-PUB-200423-9; 4 more
- slco1c1: (increased amount) slco1c1<biu16/biu16> ZDB-PUB-191206-10
- polr3e: (shape) sin<ts292b/ts292b> ZDB-PUB-060503-2; (curved) sin<ts292b/ts292b> ZDB-PUB-060503-2; (lethal (sensu genetics)) sin<tw215/tw215> ZDB-PUB-060503-2; 15 more
- itpr3: (decreased length) itpr3<dmh30/+> ZDB-PUB-170825-12; (decreased length) itpr3<dmh21/+> ZDB-PUB-170825-12
- mmp2: (edematous) y1Tg + MO3-mmp2 ZDB-PUB-120412-4; (viability) y1Tg + MO3-mmp2 ZDB-PUB-120412-4; (viability) hu4453Tg + MO3-mmp2 ZDB-PUB-120412-4; 2 more
- def6a: (anterior-posterior axis decreased length) WT + MO2-def6a ZDB-PUB-111115-2; (anterior-posterior axis decreased length) WT + MO1-def6a ZDB-PUB-111115-2
- dfd: (uncoordinated) dfd<tj241a/tj241a> ZDB-PUB-970210-19; (lethal (sensu genetics)) dfd<tj241a/tj241a> ZDB-PUB-060503-2
- hdac4: (increased amount) WT + MO6-hdac4 ZDB-PUB-180418-5
- bud31: (necrotic) bud31<hi1034aTg/hi1034aTg> ZDB-PUB-040708-1; (viability) bud31<hi1034aTg/hi1034aTg> ZDB-PUB-040708-1
- fuh: (decreased length) fuh<tf244x> (TU) ZDB-PUB-060503-2
- dusp2: (JNK cascade increased process quality) dusp2<ah723/ah723> (AB) ZDB-PUB-220827-36; (increased amount) dusp2<ah723/ah723> (AB) ZDB-PUB-220827-36
- arnt2: (movement behavioral quality) arnt2<hi1715Tg/hi1715Tg> ZDB-PUB-040708-1
- impdh1a: (decreased length) AB + MO1-impdh1a ZDB-PUB-150226-2
- rap1b (RAP1B, member of RAS oncogene family): (decreased length) WT + MO1-rap1b ZDB-PUB-070310-7; (decreased length) WT + MO2-rap1b ZDB-PUB-070310-7; (anterior-posterior axis truncated) WT + MO1-rap1b ZDB-PUB-121206-14; 3 more
- ccnk: (decreased amount) WT + MO1-ccnk ZDB-PUB-180821-2; (decreased life span) WT + MO2-ccnk ZDB-PUB-180821-2; (decreased life span) WT + MO1-ccnk ZDB-PUB-180821-2; 1 more
- mir202: (decreased amount) mir202<zf3308/zf3308> (AB) ZDB-PUB-191120-8
- uvrag: (decreased pigmentation) TU + MO1-uvrag ZDB-PUB-180801-5
- cth: (decreased amount) WT + MO1-cth ZDB-PUB-140619-6
- socs3b (suppressor of cytokine signaling 3b): (increased amount) socs3b<mdu24/mdu24>; i114Tg/i114Tg ZDB-PUB-230329-35; (semi-viable) socs3b<mdu24/mdu24>; i114Tg/i114Tg ZDB-PUB-230329-35; (increased amount) TU + MO1-socs3b ZDB-PUB-170308-8; 3 more
- stmn4: (increased amount) stmn4<twu0102/twu0102>; rw0130aTg ZDB-PUB-161108-3
- gpx4a: (decreased amount) WT + MO1-gpx4a ZDB-PUB-150901-20
- enz: (decreased size) enz<b431> (AB) ZDB-PUB-080801-14
- apobec2a: (curved ventral) WT + MO1-apobec2a ZDB-PUB-140906-3
- pcdh19: (decreased length) WT + MO2-pcdh19 ZDB-PUB-090727-4; (decreased length) WT + MO1-pcdh19 ZDB-PUB-090727-4
- ap1b1: (circling) ap1b1<tm246a/tm246a> ZDB-PUB-970210-34; (unbalanced) ap1b1<tm246a/tm246a> ZDB-PUB-970210-34; (decreased behavioural activity) ap1b1<tm246a/tm246a> ZDB-PUB-970210-34
- tmem218: (viability) tmem218<zf3603/zf3603>; li1Tg (AB/TL) ZDB-PUB-220210-4
- tnpo1 (transportin 1): (decreased amount) AB + MO1-tnpo1 + MO2-tnpo1 ZDB-PUB-170805-1
- rbpms2b: (decreased amount) rbpms2b<ae32> (AB) ZDB-PUB-180706-5
- sbds: (increased amount) sbds<nu132/nu132> ZDB-PUB-200810-8; (decreased amount) sbds<nu132/nu132> ZDB-PUB-200810-8; (cytosolic ribosome decreased amount) sbds<nu132/+> ZDB-PUB-200810-8; 12 more
- slc10a7: (edematous) WT + MO1-slc10a7 ZDB-PUB-180609-12
- hmgcs1: (decreased amount) hmgcs1<vu57/vu57> ZDB-PUB-201120-145; (hemoglobin decreased amount) hmgcs1<vu57/vu57> ZDB-PUB-190418-4; (decreased amount) WT + MO1-hmgcs1 ZDB-PUB-190418-4
- stra6l: (decreased amount) stra6l<muz97/muz97> ZDB-PUB-171128-15
- unm_tm28: (shape) unm_tm28<tm28> ZDB-PUB-060503-2
- hen: (lethal (sensu genetics)) hen<tu248/tu248> ZDB-PUB-060503-2; (lethal (sensu genetics)) hen<tt209b/tt209b> ZDB-PUB-060503-2; (decreased length) hen<tq251f/tq251f> ZDB-PUB-970210-30; 7 more
- rbpja: (decreased amount) WT + MO1-rbpja ZDB-PUB-180622-11; (increased amount) WT + MO1-rbpja ZDB-PUB-180622-11
- unm_m177: (shape) unm_m177<m177> (AB) ZDB-PUB-060503-2
- lhb: (female sterile) lhb<umo2/umo2> ZDB-PUB-141115-3; (dead) WT + MO2-lhb ZDB-PUB-100614-16; (semi-lethal (sensu genetics)) WT + MO1-lhb ZDB-PUB-100614-16; 1 more
- nup133: (edematous) WT + MO1-nup133 ZDB-PUB-181115-9; (decreased life span) WT + MO1-nup133 ZDB-PUB-181115-9; (decreased amount) WT + MO2-nup133 + MO3-nup133 ZDB-PUB-190322-5; 2 more
- slc48a1b: (increased curvature) WT + MO2-slc48a1b ZDB-PUB-080422-6
- unm_tp65: (decreased length) unm_tp65<tp65/tp65> ZDB-PUB-970210-9; (decreased length) unm_tp65<tp65> ZDB-PUB-060503-2
- fcsk: (decreased amount) fcsk<hzu301/hzu301> (AB) ZDB-PUB-250307-29; (decreased length) fcsk<hzu301/hzu301> (AB) ZDB-PUB-250307-29; (increased amount) fcsk<hzu301/hzu301> (AB) ZDB-PUB-250307-29; 2 more
- myh11a (myosin, heavy chain 11a, smooth muscle): (viability) myh11a<p319/p319> ZDB-PUB-160220-3
- eve1: (wholly dorsalized) TL + MO1-eve1 ZDB-PUB-101027-3
- col11a1a: (absent) col11a1a<bsu1/bsu1> (AB) ZDB-PUB-210918-5; (anterior-posterior axis curved) AB + MO1-col11a1a ZDB-PUB-221025-15; (deformed) col11a1a<bsu1/bsu1> (AB) ZDB-PUB-200904-1; 3 more
- zbbx: (anterior-posterior axis curved) AB + MO1-zbbx ZDB-PUB-140821-3
- rpgra: (anterior-posterior axis increased curvature) WT + MO2-rpgra ZDB-PUB-100309-16; (anterior-posterior axis decreased length) WT + MO2-rpgra ZDB-PUB-100309-16
- snap29: (dead) snap29<sa13359/sa13359> ZDB-PUB-190206-10; (decreased life span) snap29<sa13359/sa13359> ZDB-PUB-190206-10; (decreased life span) snap29<io010/io010> ZDB-PUB-190206-10; 2 more
- clint1a: (decreased length) clint1a<hi2558Tg> ZDB-PUB-060503-2; (decreased length) clint1a<hi1520Tg> ZDB-PUB-060503-2; (decreased size) clint1a<hi1520Tg/hi1520Tg> ZDB-PUB-080826-21; 1 more
- lmod3: (decreased length) AB + MO1-lmod3 + MO2-lmod3 ZDB-PUB-140925-3; (refractivity) AB + MO1-lmod3 + MO2-lmod3 ZDB-PUB-140925-3; (absent) lmod3<sa13018/sa13018> (TU) ZDB-PUB-220212-10; 1 more
